# Nfatc3 (nuclear factor of activated T cells, cytoplasmic, calcineurin dependent 3)

Organism: Mus musculus
Source: TFLink, small-scale evidence

Targets (2):
- Il2 (interleukin 2): inferred by curator [TRRUST]; PMID 29087512, 7739550
- B3gat1 (beta-1,3-glucuronyltransferase 1): inferred by curator [TRRUST]; PMID 19147493, 29087512
